Gene set: cation-transporting ATPase activity (GO:0019829)
Species: Caenorhabditis elegans
Database: WormEnrichr library GO Molecular Function 2018
Set type: genes annotated to a Gene Ontology molecular function

Genes (14):
asg-1 F58F12.1 vha-14 sca-1 cua-1 asb-1 Y82E9BR.3 mca-2 asb-2 mca-3 asg-2 mca-1 atp-5 pmr-1
